caveola
Homo sapiens, Harmonizome dataset GO Cellular Component Annotations 2015

A membrane raft that forms small pit, depression, or invagination that communicates with the outside of a cell and extends inward, indenting the cytoplasm and the cell membrane. Examples include any of the minute pits or incuppings of the cell membrane formed during pinocytosis. Such caveolae may be pinched off to form free vesicles within the cytoplasm. (Gene Ontology, GO_0005901)

Link: http://amigo.geneontology.org/amigo/term/GO:0005901
Set type: cellular component

Genes (66):
ADCYAP1R1, AKAP6, ATP1A1, ATP1A2, ATP1B1, ATP1B3, ATP2B4, BMPR1A, BMPR2, CACNA1H, CAV1, CAV2, CAV3, CAVIN1, CAVIN2, CAVIN3, CDH13, CDH15, CLN3, DLC1, EFNA5, EHD2, EMP2, F2R, FASLG,
FLOT1, FLOT2, HCK, HDAC6, HMOX1, HTR2A, IGF1R, INSR, IRS1, JAK2, KCNA5, KCNMA1, KIF18A, LIPE, LRP6, LRP8, MAPK1, MAPK3, MLC1, MYOF, NOS1AP, NOS3, P2RY12, PACSIN2, PLVAP,
PTCH1, PTGIS, PTGS2, RANGRF, SCARB1, SCN5A, SELE, SLC22A6, SLC2A1, SMO, SMPD2, SPRED1, SRC, TGFBR2, TRPC4, TSC2
